# negative regulation of smooth muscle cell differentiation

Organism: Xenopus laevis
Source: Gene Ontology annotations
Aspect: biological process
Evidence codes: ISS sequence or structural similarity

Any process that stops, prevents, or reduces the frequency, rate or extent of smooth muscle cell differentiation.

Genes annotated directly (1):
- rbpms2.S (RNA binding protein with multiple splicing 2 S homeolog): acts upstream of or within, ISS

Identifier: GO:0051151
Synonyms: down regulation of smooth muscle cell differentiation; down-regulation of smooth muscle cell differentiation; downregulation of smooth muscle cell differentiation
Parent terms: is a negative regulation of muscle cell differentiation; is a regulation of smooth muscle cell differentiation
Regulates: negatively regulates smooth muscle cell differentiation
